Organism: Homo sapiens
Source: Probes & Drugs

Targets (6):
- PLCL1 (phospholipase C like 1 (inactive)): biochemical pActivity 7.11
- ITPKA (inositol-trisphosphate 3-kinase A): biochemical pActivity 5.2
- INPP5A (inositol polyphosphate-5-phosphatase A): biochemical pActivity 4.82
- ITPR3 (inositol 1,4,5-trisphosphate receptor type 3): activator, inhibitor; biochemical pActivity 6.71
- ITPR1 (inositol 1,4,5-trisphosphate receptor type 1): activator, inhibitor; biochemical pActivity 6.58; cellular pActivity 6.52
- ITPR2 (inositol 1,4,5-trisphosphate receptor type 2): activator, inhibitor

Compound: INS(1,4,5)P3
